# PMC2849832__F1

Organism: Homo sapiens
Source: Harmonizome dataset PFOCR Pathway Figure Associations 2023
Set type: pathway

IFNG signaling through the JAK/STAT1 pathway (Pathway Figure Optical Character Recognition, )

Genes (12):
- STAT1 (signal transducer and activator of transcription 1)
- JAK1 (Janus kinase 1)
- JAK2 (Janus kinase 2)
- CDKN1A (cyclin dependent kinase inhibitor 1A)
- ICAM1 (intercellular adhesion molecule 1)
- IFNGR2 (interferon gamma receptor 2)
- PSMB8 (proteasome 20S subunit beta 8)
- IRF2 (interferon regulatory factor 2)
- IFNGR1 (interferon gamma receptor 1)
- PSMB9 (proteasome 20S subunit beta 9)
- IRF1 (interferon regulatory factor 1)
- IFNG (interferon gamma)

Study: PMC2849832
Link: https://pfocr.wikipathways.org/figures/PMC2849832__F1.html
